Organism: Mus musculus
Source: Alliance of Genome Resources curated wild-type expression
Aspect: anatomical structure

Genes expressed here (4):
- Tmem14c (transmembrane protein 14C): (TS23, RNA in situ) PMID:21267068
- Pygm (muscle glycogen phosphorylase): (TS23, RNA in situ) PMID:21267068
- Art5 (ADP-ribosyltransferase 5): (TS23, RNA in situ) PMID:21267068
- Pitx2 (paired-like homeodomain transcription factor 2): (TS22, knock-in reporter) PMID:17166778; (TS28, knock-in reporter) PMID:17166778

Structure: rectus abdominis
Identifier: EMAPA:18164
Parent terms: is a anterior abdominal wall muscle; is a skeletal muscle
